Relations of Homo sapiens ERCC3 in MSigDB transcription factor motif sets, through Pathway Commons

ERCC3 has its expression controlled by ELK1.